Gene set: mmu-miR-146b-5p
Species: Mus musculus
Database: Enrichr library miRTarBase 2017
Set type: experimentally supported targets of a microRNA
Resource: http://mirtarbase.mbc.nctu.edu.tw/

Genes (15):
C8ORF44-SGK3, Camk2a, Cd93, Gpr157, Irf5, Mllt3, Ndor1, Nell2, Nfkb1, Notch1, Rsad2, Sirt1, Slc47a1, Smad4, Tnni1
